neuronal ribonucleoprotein granule
Bos taurus, Gene Ontology annotations

A ribonucleoprotein complex that is found in the cytoplasm of axons and dendrites, and transports translationally silenced mRNAs to dendritic synapses, where they are released and translated in response to specific exogenous stimuli.

Identifier: GO:0071598
Synonyms: neuronal RNP granule
Parent terms: is a cytoplasmic ribonucleoprotein granule; part of neuron projection cytoplasm
Aspect: cellular component
Evidence codes: IBA biological aspect of ancestor; IEA electronic annotation

Genes annotated directly (3):
- ARC (activity regulated cytoskeleton associated protein): is active in, IBA
- FMR1 (Fragile X messenger ribonucleoprotein 1): located in, IEA
- UHMK1 (U2AF homology motif kinase 1): is active in, IBA | located in, IEA
